microRNA set: COX2
Species: Homo sapiens
Database: miEAA, miRTarBase mature

microRNAs (20):
- hsa-miR-3934-5p
- hsa-miR-146a-5p
- hsa-miR-21-5p
- hsa-miR-101-3p
- hsa-miR-143-3p
- hsa-miR-99a-5p
- hsa-miR-652-3p
- hsa-let-7b-5p
- hsa-let-7c-5p
- hsa-miR-137-3p
- hsa-miR-744-5p
- hsa-miR-320a-3p
- hsa-miR-143-5p
- hsa-miR-296-3p
- hsa-miR-100-5p
- hsa-miR-1908-5p
- hsa-miR-26b-3p
- hsa-let-7a-5p
- hsa-miR-17-5p
- hsa-miR-26b-5p
